Compound: suprastat
Species: Homo sapiens
Database: Probes & Drugs

Targets (9):
- HDAC1 (histone deacetylase 1): inhibitor; biochemical pActivity 6.93; cellular pActivity 6.93
- HDAC2 (histone deacetylase 2): inhibitor; biochemical pActivity 6.75; cellular pActivity 6.75
- HDAC3 (histone deacetylase 3): inhibitor; biochemical pActivity 6.45; cellular pActivity 6.45
- HDAC4 (histone deacetylase 4): cellular pActivity 5.08
- HDAC5 (histone deacetylase 5): cellular pActivity 5.47
- HDAC6 (histone deacetylase 6): inhibitor; biochemical pActivity 9.4; cellular pActivity 9.4
- HDAC7 (histone deacetylase 7): cellular pActivity 5.83
- HDAC8 (histone deacetylase 8): inhibitor; biochemical pActivity 6.3; cellular pActivity 6.3
- HDAC9 (histone deacetylase 9): cellular pActivity 5.2
